Organism: Homo sapiens
Source: Probes & Drugs

Targets (25):
- BLM (BLM RecQ like helicase): biochemical pActivity 6.25
- CYP2C19 (cytochrome P450 family 2 subfamily C member 19): biochemical pActivity 4.6
- GABRA1 (gamma-aminobutyric acid type A receptor subunit alpha1): biochemical pActivity 6.94
- GABRA2 (gamma-aminobutyric acid type A receptor subunit alpha2): biochemical pActivity 6.94
- GABRA3 (gamma-aminobutyric acid type A receptor subunit alpha3): biochemical pActivity 6.94
- GABRA4 (gamma-aminobutyric acid type A receptor subunit alpha4): biochemical pActivity 6.94
- GABRA5 (gamma-aminobutyric acid type A receptor subunit alpha5): biochemical pActivity 6.94
- GABRA6 (gamma-aminobutyric acid type A receptor subunit alpha6): biochemical pActivity 6.94
- GABRB1 (gamma-aminobutyric acid type A receptor subunit beta1): biochemical pActivity 6.94
- GABRB2 (gamma-aminobutyric acid type A receptor subunit beta2): biochemical pActivity 6.94
- GABRB3 (gamma-aminobutyric acid type A receptor subunit beta3): biochemical pActivity 6.94
- GABRD (gamma-aminobutyric acid type A receptor subunit delta): biochemical pActivity 6.94
- GABRE (gamma-aminobutyric acid type A receptor subunit epsilon): biochemical pActivity 6.94
- GABRG1 (gamma-aminobutyric acid type A receptor subunit gamma1): biochemical pActivity 6.94
- GABRG2 (gamma-aminobutyric acid type A receptor subunit gamma2): biochemical pActivity 6.94
- GABRG3 (gamma-aminobutyric acid type A receptor subunit gamma3): biochemical pActivity 6.94
- GABRP (gamma-aminobutyric acid type A receptor subunit pi): biochemical pActivity 6.94
- GABRQ (gamma-aminobutyric acid type A receptor subunit theta): biochemical pActivity 6.94
- GABRR1 (gamma-aminobutyric acid type A receptor subunit rho1): antagonist
- GABRR2 (gamma-aminobutyric acid type A receptor subunit rho2): antagonist
- GABRR3 (gamma-aminobutyric acid type A receptor subunit rho3): antagonist
- GMNN (geminin DNA replication inhibitor): biochemical pActivity 4.95
- KMT2A (lysine methyltransferase 2A): biochemical pActivity 4.4
- MEN1 (menin 1): biochemical pActivity 4.4
- RORC (RAR related orphan receptor C): biochemical pActivity 4.45

Compound: GABOXADOL
